Organism: Sus scrofa
Source: Gene Ontology annotations
Aspect: biological process
Evidence codes: IEA electronic annotation

Genes annotated directly (3):
- CD24: involved in, IEA
- IRAK1 (interleukin 1 receptor associated kinase 1): involved in, IEA
- IRAK2 (interleukin 1 receptor associated kinase 2): involved in, IEA

Further genes annotated to more specific terms (89):
- STING1 (stimulator of interferon response cGAMP interactor 1)
- SH2B3 (SH2B adaptor protein 3)
- TICAM2 (TIR domain containing adaptor molecule 2)
- SPHK1 (sphingosine kinase 1)
- H2BC11 (H2B clustered histone 11)
- GPS2 (G protein pathway suppressor 2)
- OTUD4 (OTU deubiquitinase 4)
- NLRP2B (NLR family pyrin domain containing 2B)
- SAMHD1 (SAM and HD domain containing deoxynucleoside triphosphate triphosphohydrolase 1)
- LOC100510975 (coiled-coil domain-containing protein 3)
- MMP12 (matrix metallopeptidase 12)
- TRIM41 (tripartite motif containing 41)
- DCST1 (DC-STAMP domain containing 1)
- LIMK2 (LIM domain kinase 2)
- TAX1BP1 (Tax1 binding protein 1)
- CD74 (CD74 molecule)
- LOC100519283 (small integral membrane protein 30)
- USP25 (ubiquitin specific peptidase 25)
- SLIT3 (slit guidance ligand 3)
- MMP8 (matrix metallopeptidase 8)
- IL7 (interleukin 7)
- TXK (TXK tyrosine kinase)
- SHARPIN (SHANK associated RH domain interactor)
- ADIPOQ (adiponectin, C1Q and collagen domain containing)
- CSF1 (colony stimulating factor 1)
- PALM3 (paralemmin 3)
- CD40 (CD40 molecule)
- CD83 (CD83 molecule)
- F2RL1 (F2R like trypsin receptor 1)
- USP27X (ubiquitin specific peptidase 27 X-linked)
- XIAP (X-linked inhibitor of apoptosis)
- USP18 (ubiquitin specific peptidase 18)
- OTULIN (OTU deubiquitinase with linear linkage specificity)
- ADAM10 (ADAM metallopeptidase domain 10)
- SPATA2 (spermatogenesis associated 2)
- TBK1 (TANK binding kinase 1)
- IKBKE (inhibitor of nuclear factor kappa B kinase subunit epsilon)
- MAVS (mitochondrial antiviral signaling protein)
- OTOP1 (otopetrin 1)
- METTL3 (methyltransferase 3, N6-adenosine-methyltransferase complex catalytic subunit)
- CYLD (CYLD lysine 63 deubiquitinase)
- SYK (spleen associated tyrosine kinase)
- OAS1 (2'-5'-oligoadenylate synthetase 1)
- C1QTNF4 (C1q and TNF related 4)
- TRIM44 (tripartite motif containing 44)
- ACKR5 (atypical chemokine receptor 5)
- HIPK1 (homeodomain interacting protein kinase 1)
- VRK2 (VRK serine/threonine kinase 2)
- SLIT2 (slit guidance ligand 2)
- STAP1 (signal transducing adaptor family member 1)
- LAPTM5 (lysosomal protein transmembrane 5)
- SIGIRR (single Ig and TIR domain containing)
- CPNE1 (copine 1)
- GAS6 (growth arrest specific 6)
- ADAM17 (ADAM metallopeptidase domain 17)
- WNT5A (Wnt family member 5A)
- TRAF2 (TNF receptor associated factor 2)
- UBE2K (ubiquitin conjugating enzyme E2 K)
- TMC8 (transmembrane channel like 8)
- TRAIP (TRAF interacting protein)
- CDC37 (cell division cycle 37, HSP90 cochaperone)
- PARP9 (poly(ADP-ribose) polymerase family member 9)
- IL1RN (interleukin 1 receptor antagonist)
- CXCR4 (C-X-C motif chemokine receptor 4)
- PARP14 (poly(ADP-ribose) polymerase family member 14)
- STAT2 (signal transducer and activator of transcription 2)
- PADI2 (peptidyl arginine deiminase 2)
- TRIM32 (tripartite motif containing 32)
- GFI1 (growth factor independent 1 transcriptional repressor)
- NLRC5 (NLR family CARD domain containing 5)
- USP7 (ubiquitin specific peptidase 7)
- NLRP6 (NLR family pyrin domain containing 6)
- TRIM6 (tripartite motif containing 6)
- ZBP1 (Z-DNA binding protein 1)
- TTLL12 (tubulin tyrosine ligase like 12)
- GIGYF2 (GRB10 interacting GYF protein 2)
- MUL1 (mitochondrial E3 ubiquitin protein ligase 1)
- ANXA4 (annexin A4)
- ISG15 (ISG15 ubiquitin like modifier)
- TRIM27 (tripartite motif containing 27)
- ROBO1 (roundabout guidance receptor 1)
- TRIM56 (tripartite motif containing 56)
- YTHDF2 (YTH N6-methyladenosine RNA binding protein F2)
- TREM2 (triggering receptor expressed on myeloid cells 2)
- AXL (AXL receptor tyrosine kinase)
- NR1H4 (nuclear receptor subfamily 1 group H member 4)
- PTPRC (protein tyrosine phosphatase receptor type C)
- CACTIN (cactin, spliceosome C complex subunit)
- RIPK1 (receptor interacting serine/threonine kinase 1)

GO term: regulation of cytokine-mediated signaling pathway
Any process that modulates the frequency, rate or extent of the cytokine mediated signaling pathway.
Identifier: GO:0001959
Synonyms: regulation of cytokine and chemokine mediated signaling pathway; regulation of cytokine mediated signaling pathway; regulation of cytokine mediated signalling pathway
Parent terms: is a regulation of signal transduction; is a regulation of response to cytokine stimulus
Regulates: regulates cytokine-mediated signaling pathway
Child terms with annotated genes: negative regulation of cytokine-mediated signaling pathway (43); positive regulation of cytokine-mediated signaling pathway (38); regulation of tumor necrosis factor-mediated signaling pathway (31); regulation of type II interferon-mediated signaling pathway (6); regulation of type I interferon-mediated signaling pathway (28); regulation of chemokine-mediated signaling pathway (7); regulation of interleukin-6-mediated signaling pathway (3); regulation of Kit signaling pathway (1); regulation of interleukin-4-mediated signaling pathway (4); regulation of macrophage colony-stimulating factor signaling pathway (3); regulation of interleukin-17-mediated signaling pathway (1); regulation of macrophage migration inhibitory factor signaling pathway (2); regulation of interleukin-18-mediated signaling pathway (2); regulation of interleukin-1-mediated signaling pathway (5)
